negative regulation of TORC1 signaling
Homo sapiens, miEAA, miRPathDB GO Biological process mature

microRNAs (8):
hsa-miR-133a-3p, hsa-miR-17-5p, hsa-miR-96-5p, hsa-miR-93-5p, hsa-miR-182-5p, hsa-miR-101-3p, hsa-let-7a-5p, hsa-miR-223-3p
